Renal Artery Stenosis
Homo sapiens, Harmonizome dataset DisGeNET Gene-Disease Associations

The presence of stenosis of the renal artery. (Human Phenotype Ontology, HP_0001920)

Link: https://www.disgenet.org/browser/0/1/0/C0035067
Set type: disease
Association: gene-disease associations curated from genetic association studies
Measurement: genetic association by data aggregation from genome-wide association and other genetic association studies

Genes (36):
SMAD3, CBS, STAT1, NPPB, KIF1B, PCSK9, LDLRAP1, PROM1, ABCG5, LDLR, IL10, ABCG8, FLNA, GDNF, RET, TMEM127, VAC14, AGT, VHL, YY1AP1, CCL2, ACE, POU3F4, MAX, RNF213,
CMAS, SDHD, APOB, VEGFA, JAK2, CAD, MTHFR, REN, FIG4, LOC102724560, SDHB
